Relations of Homo sapiens ATP5MG in MSigDB transcription factor motif sets, through Pathway Commons

ATP5MG has its expression controlled by NRF1.